Organism: Mus musculus
Source: miEAA, GO Annotations indirect mature

microRNAs (10):
mmu-miR-590-3p, mmu-miR-297c-5p, mmu-miR-183-5p, mmu-miR-188-5p, mmu-miR-124-3p, mmu-miR-297b-5p, mmu-miR-297a-5p, mmu-miR-675-3p, mmu-miR-3471, mmu-miR-129-5p

microRNA set: histone H3K36 trimethyltransferase activity (GO:0140955)
